# vasopressin signaling pathway via receptor type 1

Organism: Homo sapiens
Source: Rat Genome Database Pathway Ontology annotations
Evidence codes: TAS traceable author statement

Vasopressin signaling via receptor type 1 couples to Gq alpha subunit leading to stimulation of phospholipase C beta, subsequent generation of second messengers and increase in intracellular calcium resulting in vasoconstriction.

Genes annotated directly (5):
- AVP (arginine vasopressin): TAS PMID:14624682
- GNA11 (G protein subunit alpha 11): TAS PMID:14624682
- AVPR1A (arginine vasopressin receptor 1A): TAS PMID:14624682
- AVPR1B (arginine vasopressin receptor 1B): TAS PMID:14624682
- GNAQ (G protein subunit alpha q): TAS PMID:14624682

Identifier: PW:0000712
Parent terms: is a vasopressin signaling pathway
